# pre-mRNA intronic pyrimidine-rich binding

Organism: Canis lupus familiaris
Source: Gene Ontology annotations
Aspect: molecular function
Evidence codes: IEA electronic annotation

Binding to a pyrimidine-rich (CU-rich) intronic sequence of a pre-messenger RNA (pre-mRNA).

Genes annotated directly (1):
- ELAVL4 (ELAV like RNA binding protein 4): enables, IEA

Identifier: GO:0097158
Synonyms: pre-messenger RNA intronic pyrimidine-rich binding
Parent terms: is a pre-mRNA intronic binding
